# cardiac myofibril assembly

Organism: Gallus gallus
Source: Gene Ontology annotations
Aspect: biological process
Evidence codes: IBA biological aspect of ancestor; IEA electronic annotation

The process whose specific outcome is the progression of the cardiac myofibril over time, from its formation to the mature structure. A cardiac myofibril is a myofibril specific to cardiac muscle cells.

Genes annotated directly (6):
- A0A8V0ZUU8: involved in, IEA
- TCAP (titin-cap): involved in, IBA; IEA
- PDGFRB (platelet derived growth factor receptor beta): involved in, IEA
- MYLK3 (myosin light chain kinase 3): involved in, IBA
- FHOD3 (formin homology 2 domain containing 3): involved in, IBA
- CSRP3 (cysteine and glycine rich protein 3): involved in, IEA

Further genes annotated to more specific terms (4):
NEB, NEBL, NRAP, PROX1

Identifier: GO:0055003
Synonyms: cardiac myofibril development; cardiac myofibril morphogenesis
Parent terms: is a myofibril assembly; part of cardiac muscle cell development
Child terms with annotated genes: ventricular cardiac myofibril assembly (1); cardiac muscle thin filament assembly (3)
